# kinetochore (GO:0000776)

Organism: Rattus norvegicus
Source: miEAA, GO Annotations indirect mature

microRNAs (4):
- rno-miR-133a-5p
- rno-miR-139-5p
- rno-miR-25-3p
- rno-miR-30a-5p
